DNA-3'-diphospho-5'-guanosine diphosphatase activity
Candida albicans SC5314, Gene Ontology annotations

Catalysis of the reaction: a 3'-end 2'-deoxyribonucleotide-3'-diphospho-5'-guanosine-DNA + H2O = a 3'-end 2'-deoxyribonucleotide 3'-phosphate-DNA + GMP + 2 H+.

Identifier: GO:0120108
Synonyms: DNA-3'pp5'G guanylate hydrolase
Parent terms: is a pyrophosphatase activity
Aspect: molecular function
Evidence codes: IEA electronic annotation

Genes annotated directly (2):
- CAALFM_CR03440WA (uncharacterized protein): enables, IEA
- CAALFM_CR03590CA (DNA 5'-adenosine monophosphate hydrolase): enables, IEA
